fatty acid catabolic process
Candida albicans SC5314, Gene Ontology annotations

The chemical reactions and pathways resulting in the breakdown of a fatty acid, any of the aliphatic monocarboxylic acids that can be liberated by hydrolysis from naturally occurring fats and oils. Fatty acids are predominantly straight-chain acids of 4 to 24 carbon atoms, which may be saturated or unsaturated; branched fatty acids and hydroxy fatty acids also occur, and very long chain acids of over 30 carbons are found in waxes.

Identifier: GO:0009062
Synonyms: fatty acid breakdown; fatty acid catabolism; fatty acid degradation
Parent terms: is a fatty acid metabolic process; is a lipid catabolic process; is a monocarboxylic acid catabolic process
Child terms with annotated genes: fatty acid beta-oxidation (16); long-chain fatty acid catabolic process (2); very long-chain fatty acid catabolic process (2); medium-chain fatty acid catabolic process (2)
Aspect: biological process
Evidence codes: IBA biological aspect of ancestor; IEA electronic annotation; IMP mutant phenotype; ISA sequence alignment

Genes annotated directly (3):
- CAALFM_C102270CA (uncharacterized protein): acts upstream of or within, IEA
- CTF1 (Ctf1p): acts upstream of or within, IMP PMID:19700635; ISA PMID:16682457 | involved in, IBA
- FOX2 (bifunctional hydroxyacyl-CoA dehydrogenase/enoyl-CoA hydratase): acts upstream of or within, IMP PMID:19700635

Genes annotated directly: involved in, IBA (6):
SMP2 TES1 CAALFM_C205980CA CAALFM_C205960CA CAALFM_C205990CA TES15

Further genes annotated to more specific terms (19):
CAALFM_C207410WA, CAALFM_C301940CA, CAALFM_C301950CA, CAALFM_C604560WA, CAALFM_CR08670CA, CAALFM_CR08920WA, CAALFM_CR09510CA, CAT2, ECI1, EHT1, FOX3, PEX5, POT1, POT1-2, POX1, POX1-3, PXA1, PXA2, PXP2
